# intermediate filament cytoskeleton organization

Organism: Caenorhabditis elegans
Source: Gene Ontology annotations
Aspect: biological process
Evidence codes: IBA biological aspect of ancestor; IEA electronic annotation

A process that is carried out at the cellular level which results in the assembly, arrangement of constituent parts, or disassembly of cytoskeletal structures comprising intermediate filaments and their associated proteins.

Genes annotated directly (1):
- vab-10 (Calponin-homology (CH) domain-containing protein;GAR domain-containing protein;Microtubule-actin cross-linking factor 1;Nesprin-1;Spectrin beta chain): involved in, IEA; IBA

Further genes annotated to more specific terms (2):
bbln-1, F35A5.1

Identifier: GO:0045104
Synonyms: intermediate filament cytoskeleton organisation
Parent terms: is a cytoskeleton organization; is a intermediate filament-based process
Child terms with annotated genes: intermediate filament organization (2)
